Organism: Mus musculus
Source: Alliance of Genome Resources curated wild-type expression
Aspect: anatomical structure

Genes expressed here (4):
- Gtf2ird1 (general transcription factor II I repeat domain-containing 1): (TS17, knock-in reporter) PMID:17239664
- Lef1 (lymphoid enhancer binding factor 1): (TS17, RNA in situ) PMID:8223271
- Foxf1 (forkhead box F1): (TS17, RNA in situ) PMID:11493558
- Arid5b (AT-rich interaction domain 5B): (TS17, RNA in situ) PMID:11404092; (TS16, RNA in situ) PMID:11404092

Structure: oral region cavity
Identifier: EMAPA:18399
Parent terms: part of oral region
